# CDC25C

Organism: Homo sapiens
Source: miEAA, miRTarBase mature

microRNAs (4):
hsa-miR-141-3p, hsa-miR-142-3p, hsa-miR-221-3p, hsa-miR-34a-5p
